Developmental regression (part 1 of 2)
Homo sapiens, Human Phenotype Ontology gene annotations

Loss of developmental skills, as manifested by loss of developmental milestones.

Identifier: HP:0002376
Synonyms: Loss of acquired milestones; Loss of developmental milestones; Loss of milestones; Mental deterioration in childhood; Neurodevelopmental regression; Psychomotor regression
Parent terms: is a Neurodevelopmental abnormality
Child terms with annotated genes: Motor regression (22); Cognitive regression (7)

Genes with this phenotype in their diseases (447):
- AAAS: Triple A syndrome (ORPHA:869, occasional)
- AARS1 (alanyl-tRNA synthetase 1): Non-specific early-onset epileptic encephalopathy (ORPHA:442835, frequent)
- AARS2: leukoencephalopathy, progressive, with ovarian failure (OMIM:615889, 6/6)
- ACER3: alkaline ceramidase 3 deficiency (OMIM:617762, 2/2)
- ACOX1: Peroxisomal acyl-CoA oxidase deficiency (ORPHA:2971, very frequent); peroxisomal acyl-CoA oxidase deficiency (OMIM:264470, 3/3)
- ACTL6B: Non-specific early-onset epileptic encephalopathy (ORPHA:442835, frequent)
- ADA2: Sneddon syndrome (ORPHA:820, frequent)
- ADAR: Aicardi-Goutieres syndrome 6 (OMIM:615010, 3/14); Familial infantile bilateral striatal necrosis (ORPHA:225154, frequent); Aicardi-Goutières syndrome (ORPHA:51, frequent)
- ADGRV1: Genetic epilepsy with febrile seizure plus (ORPHA:36387, occasional)
- ADNP: Helsmoortel-Van der Aa syndrome (ORPHA:404448, occasional)
- ADPRS: neurodegeneration, childhood-onset, stress-induced, with variable ataxia and seizures (OMIM:618170, 10/16)
- AGA (aspartylglucosaminidase): aspartylglucosaminuria (OMIM:208400)
- AGTPBP1: neurodegeneration, childhood-onset, with cerebellar atrophy (OMIM:618276)
- AHCY: S-adenosylhomocysteine hydrolase deficiency (ORPHA:88618, frequent)
- AHDC1: AHDC1-related intellectual disability - obstructive sleep apnea - mild dysmorphism syndrome (OMIM:615829, 1/1)
- AIFM1: severe X-linked mitochondrial encephalomyopathy (OMIM:300816, 2/2); Severe X-linked mitochondrial encephalomyopathy (ORPHA:238329, frequent); spondyloepimetaphyseal dysplasia, Bieganski type (OMIM:300232, 7/7)
- AMN: Imerslund-Gräsbeck syndrome (ORPHA:35858, occasional)
- AP3B2: Non-specific early-onset epileptic encephalopathy (ORPHA:442835, frequent)
- ARHGEF9: developmental and epileptic encephalopathy, 8 (OMIM:300607, 1/1); Hyperekplexia-epilepsy syndrome (ORPHA:163985, frequent)
- ARSA: Metachromatic leukodystrophy, adult form (ORPHA:309271, frequent); Metachromatic leukodystrophy, juvenile form (ORPHA:309263, frequent); Metachromatic leukodystrophy, late infantile form (ORPHA:309256, frequent)
- ARV1: developmental and epileptic encephalopathy, 38 (OMIM:617020, 1/1)
- ARX: Early infantile developmental and epileptic encephalopathy (ORPHA:1934, occasional); Infantile epileptic spasms syndrome (ORPHA:697160, very frequent)
- ASAH1: Farber disease (ORPHA:333, occasional)
- ASCC3: intellectual developmental disorder, autosomal recessive 81 (OMIM:620700, 1/5)
- ASPA: Canavan disease (OMIM:271900)
- ATM: Familial colorectal cancer Type X (ORPHA:440437, occasional)
- ATP11A: leukodystrophy, hypomyelinating, 24 (OMIM:619851, 1/1)
- ATP1A2: Non-specific early-onset epileptic encephalopathy (ORPHA:442835, frequent); alternating hemiplegia of childhood 1 (OMIM:104290, 1/5)
- ATP1A3: Non-specific early-onset epileptic encephalopathy (ORPHA:442835, frequent)
- ATP5MK: mitochondrial complex 5 (ATP synthase) deficiency, nuclear type 6 (OMIM:618683, 4/4)
- ATP6V0C: epilepsy, early-onset, 3, with or without developmental delay (OMIM:620465, 1/1)
- ATP6V1A: Non-specific early-onset epileptic encephalopathy (ORPHA:442835, frequent)
- ATP7A: Menkes disease (ORPHA:565, very frequent); Menkes disease (OMIM:309400, 1/1)
- BAIAP2: developmental and epileptic encephalopathy 120 (OMIM:621468, 1/6)
- BAZ1B: Williams syndrome (ORPHA:904, occasional)
- BCKDK: branched-chain keto acid dehydrogenase kinase deficiency (OMIM:614923, 5/8)
- BICRA: Coffin-Siris syndrome 12 (OMIM:619325, 1/12)
- BMPR1A (bone morphogenetic protein receptor type 1A): Familial colorectal cancer Type X (ORPHA:440437, occasional)
- BOLA3: multiple mitochondrial dysfunctions syndrome 2 (OMIM:614299); Multiple mitochondrial dysfunctions syndrome type 2 (ORPHA:401874, frequent)
- BORCS8: neurodegeneration, infantile-onset, with optic atrophy and brain abnormalities (OMIM:620987, 1/5)
- BRCA2: Familial colorectal cancer Type X (ORPHA:440437, occasional)
- BSCL2 (BSCL2 lipid droplet biogenesis associated, seipin): severe neurodegenerative syndrome with lipodystrophy (OMIM:615924)
- BUD23: Williams syndrome (ORPHA:904, occasional)
- C4A: Behçet disease (ORPHA:117, occasional)
- CACNA1A (calcium voltage-gated channel subunit alpha1 A): Non-specific early-onset epileptic encephalopathy (ORPHA:442835, frequent); Lennox-Gastaut syndrome (ORPHA:2382, occasional)
- CACNA1B: Non-specific early-onset epileptic encephalopathy (ORPHA:442835, frequent); neurodevelopmental disorder with seizures and nonepileptic hyperkinetic movements (OMIM:618497, 5/6)
- CACNA1E: Early infantile developmental and epileptic encephalopathy (ORPHA:1934, occasional); developmental and epileptic encephalopathy, 69 (OMIM:618285, 9/30)
- CACNA2D1: Non-specific early-onset epileptic encephalopathy (ORPHA:442835, frequent)
- CAD: developmental and epileptic encephalopathy, 50 (OMIM:616457, 4/4)
- CAMK2B: intellectual developmental disorder, autosomal dominant 54 (OMIM:617799, 1/10)
- CAMLG: congenital disorder of glycosylation, type IIz (OMIM:620201, 1/1)
- CARS2: Combined oxidative phosphorylation defect type 27 (ORPHA:477774, frequent)
- CASK: Early infantile developmental and epileptic encephalopathy (ORPHA:1934, occasional)
- CASP2: intellectual developmental disorder, autosomal recessive 80, with variant lissencephaly (OMIM:620653, 1/1)
- CCR1: Behçet disease (ORPHA:117, occasional)
- CCT3: neurodevelopmental disorder with speech or visual impairment and brain hypomyelination (OMIM:621034, 1/1)
- CD4: Whipple disease (ORPHA:3452, very frequent)
- CD40LG: hyper-IgM syndrome type 1 (OMIM:308230, 1/5)
- CDK19: Non-specific early-onset epileptic encephalopathy (ORPHA:442835, frequent)
- CDKL5: Early infantile developmental and epileptic encephalopathy (ORPHA:1934, occasional); Atypical Rett syndrome (ORPHA:3095, very frequent); developmental and epileptic encephalopathy, 2 (OMIM:300672); 1 more
- CELF2: Non-specific early-onset epileptic encephalopathy (ORPHA:442835, frequent)
- CHD2: developmental and epileptic encephalopathy 94 (OMIM:615369, 6/6); Lennox-Gastaut syndrome (ORPHA:2382, occasional)
- CHD8: intellectual developmental disorder with autism and macrocephaly (OMIM:615032, 10/20)
- CHEK2: Familial colorectal cancer Type X (ORPHA:440437, occasional)
- CHMP1A: pontocerebellar hypoplasia type 8 (OMIM:614961, 1/6)
- CIC: intellectual developmental disorder, autosomal dominant 45 (OMIM:617600, 1/5)
- CISD2: Wolfram syndrome (ORPHA:3463, occasional)
- CLIP2: Williams syndrome (ORPHA:904, occasional)
- CLN5: neuronal ceroid lipofuscinosis 5 (OMIM:256731)
- CLN8: neuronal ceroid lipofuscinosis 8 (OMIM:600143, 6/6)
- CLPB: 3-methylglutaconic aciduria, type VIIB (OMIM:616271, 1/5); 3-methylglutaconic aciduria-neonatal cataract-neurologic involvement-congenital neutropenia syndrome (ORPHA:445038, frequent)
- CLTC: Non-specific early-onset epileptic encephalopathy (ORPHA:442835, frequent)
- CNKSR2: Non-specific early-onset epileptic encephalopathy (ORPHA:442835, frequent)
- CNPY3: Infantile epileptic spasms syndrome (ORPHA:697160, very frequent)
- COA8: Non-progressive predominantly posterior cavitating leukoencephalopathy with peripheral neuropathy (ORPHA:436271, frequent); mitochondrial complex IV deficiency, nuclear type 17 (OMIM:619061, 5/6)
- COASY: neurodegeneration with brain iron accumulation 6 (OMIM:615643)
- COG8: COG8-CDG (ORPHA:95428, frequent); COG8-congenital disorder of glycosylation (OMIM:611182, 1/3)
- COQ8A (coenzyme Q8A): Autosomal recessive ataxia due to ubiquinone deficiency (ORPHA:139485, frequent)
- COX10: mitochondrial complex IV deficiency, nuclear type 1 (OMIM:220110, 13/13)
- COX15: mitochondrial complex IV deficiency, nuclear type 1 (OMIM:220110, 13/13)
- COX4I1: mitochondrial complex IV deficiency, nuclear type 16 (OMIM:619060, 2/2)
- COX6B1: mitochondrial complex IV deficiency, nuclear type 1 (OMIM:220110, 13/13)
- CPA6: Genetic epilepsy with febrile seizure plus (ORPHA:36387, occasional)
- CPLX1: Myoclonic epilepsy of infancy (ORPHA:86909, frequent)
- CRLS1: combined oxidative phosphorylation deficiency 57 (OMIM:620167, 1/1)
- CTNNB1: Intellectual disability-eye abnormalities-microcephaly-peripheral spasticity syndrome (ORPHA:404473, frequent)
- CUBN: Imerslund-Gräsbeck syndrome (ORPHA:35858, occasional)
- CUX2: developmental and epileptic encephalopathy, 67 (OMIM:618141, 2/9); Lennox-Gastaut syndrome (ORPHA:2382, occasional)
- CYFIP2: Non-specific early-onset epileptic encephalopathy (ORPHA:442835, frequent)
- DALRD3: Non-specific early-onset epileptic encephalopathy (ORPHA:442835, frequent)
- DDB2: Xeroderma pigmentosum (ORPHA:910, very frequent)
- DEAF1: intellectual disability, autosomal dominant 24 (OMIM:615828, 2/4); Intellectual disability-epilepsy-extrapyramidal syndrome (ORPHA:468620, frequent)
- DEPDC5: Non-specific early-onset epileptic encephalopathy (ORPHA:442835, frequent)
- DHDDS: Non-specific early-onset epileptic encephalopathy (ORPHA:442835, frequent)
- DMXL2: Early infantile developmental and epileptic encephalopathy (ORPHA:1934, occasional)
- DNAJC19: Dilated cardiomyopathy with ataxia (ORPHA:66634, very rare)
- DNAJC30: Williams syndrome (ORPHA:904, occasional)
- DNM1: developmental and epileptic encephalopathy, 31A (OMIM:616346); Non-specific early-onset epileptic encephalopathy (ORPHA:442835, frequent); Lennox-Gastaut syndrome (ORPHA:2382, occasional)
- DNM1L: encephalopathy, lethal, due to defective mitochondrial peroxisomal fission 1 (OMIM:614388, 4/7); DNM1L-related encephalopathy due to mitochondrial and peroxisomal fission defect (ORPHA:330050, frequent)
- DNMT3A: Tatton-Brown-Rahman syndrome (ORPHA:404443, occasional)
- DPYS: Dihydropyrimidinuria (ORPHA:38874, very rare)
- DTYMK: neurodegeneration, childhood-onset, with progressive microcephaly (OMIM:619847, 1/2)
- EARS2: leukoencephalopathy-thalamus and brainstem anomalies-high lactate syndrome (OMIM:614924, 10/12)
- EEF1A2: Non-specific early-onset epileptic encephalopathy (ORPHA:442835, frequent)
- EEFSEC: neurodevelopmental disorder with progressive spasticity and brain abnormalities (OMIM:621102, 1/1)
- EHMT1: Kleefstra syndrome 1 (OMIM:610253, 35/125)
- EIF2B1: leukoencephalopathy with vanishing white matter 1 (OMIM:603896)
- EIF3F: intellectual developmental disorder, autosomal recessive 67 (OMIM:618295, 3/21)
- EIF4H: Williams syndrome (ORPHA:904, occasional)
- ELN: Williams syndrome (ORPHA:904, occasional)
- EPCAM: Lynch syndrome (ORPHA:144, occasional)
- EPRS1: leukodystrophy, hypomyelinating, 15 (OMIM:617951, 4/4)
- ERAP1: Behçet disease (ORPHA:117, occasional)
- ERCC2: Xeroderma pigmentosum (ORPHA:910, very frequent)
- ERCC3: Xeroderma pigmentosum (ORPHA:910, very frequent)
- ERCC4: Xeroderma pigmentosum (ORPHA:910, very frequent)
- ERCC5: Xeroderma pigmentosum (ORPHA:910, very frequent)
- ERLIN2: Recessive intellectual disability-motor dysfunction-multiple joint contractures syndrome (ORPHA:280384, very frequent)
- ETHE1: Ethylmalonic encephalopathy (ORPHA:51188, frequent); ethylmalonic encephalopathy (OMIM:602473, 3/4)
- FAR1: fatty acyl-CoA reductase 1 deficiency (OMIM:616154, 1/1)
- FARS2: Autosomal recessive spastic paraplegia type 77 (ORPHA:466722, occasional)
- FAS: Behçet disease (ORPHA:117, occasional)
- FASTKD2: mitochondrial complex IV deficiency, nuclear type 1 (OMIM:220110, 13/13)
- FASTKD5 (FASTK mitochondrial RNA regulator 5): (OMIM:621431, 1/2)
- FBXO11: intellectual developmental disorder with dysmorphic facies and behavioral abnormalities (OMIM:618089, 2/17)
- FBXO22: Tayoun-Maawali syndrome (OMIM:621184, 4/14)
- FBXO28: Non-specific early-onset epileptic encephalopathy (ORPHA:442835, frequent); developmental and epileptic encephalopathy 100 (OMIM:619777, 5/9)
- FBXW7: developmental delay, hypotonia, and impaired language (OMIM:620012, 1/35)
- FDXR: Optic atrophy-ataxia-peripheral neuropathy-global developmental delay syndrome (ORPHA:543470, frequent); multiple mitochondrial dysfunctions syndrome 9B (OMIM:620887, 14/18)
- FGF12: Non-specific early-onset epileptic encephalopathy (ORPHA:442835, frequent); developmental and epileptic encephalopathy, 47 (OMIM:617166, 1/1)
- FGF13: Genetic epilepsy with febrile seizure plus (ORPHA:36387, occasional); developmental and epileptic encephalopathy, 90 (OMIM:301058, 1/7)
- FITM2: Siddiqi syndrome (OMIM:618635)
- FKBP6: Williams syndrome (ORPHA:904, occasional)
- FOLR1: neurodegenerative syndrome due to cerebral folate transport deficiency (OMIM:613068)
- FOXG1: Non-specific early-onset epileptic encephalopathy (ORPHA:442835, frequent); FOXG1 syndrome due to 14q12 microdeletion (ORPHA:261144, very frequent); FOXG1 disorder (OMIM:613454, 11/14)
- FRRS1L: developmental and epileptic encephalopathy, 37 (OMIM:616981, 6/8)
- FUCA1: fucosidosis (OMIM:230000, 1/1)
- FZR1: Non-specific early-onset epileptic encephalopathy (ORPHA:442835, frequent)
- GABBR2: Non-specific early-onset epileptic encephalopathy (ORPHA:442835, frequent); Atypical Rett syndrome (ORPHA:3095, very frequent); neurodevelopmental disorder with poor language and loss of hand skills (OMIM:617903, 1/1)
- GABRA1: developmental and epileptic encephalopathy, 19 (OMIM:615744, 2/3); Dravet syndrome (ORPHA:33069, very frequent)
- GABRA2: Non-specific early-onset epileptic encephalopathy (ORPHA:442835, frequent)
- GABRA5: Non-specific early-onset epileptic encephalopathy (ORPHA:442835, frequent)
- GABRB1: developmental and epileptic encephalopathy, 45 (OMIM:617153, 1/1)
- GABRB2 (gamma-aminobutyric acid type A receptor subunit beta2): Non-specific early-onset epileptic encephalopathy (ORPHA:442835, frequent)
- GABRB3: Lennox-Gastaut syndrome (ORPHA:2382, occasional)
- GABRD: Genetic epilepsy with febrile seizure plus (ORPHA:36387, occasional)
- GABRG2: Non-specific early-onset epileptic encephalopathy (ORPHA:442835, frequent); Genetic epilepsy with febrile seizure plus (ORPHA:36387, occasional); Dravet syndrome (ORPHA:33069, very frequent)
- GALC: Late-infantile/juvenile Krabbe disease (ORPHA:206443, frequent); Krabbe disease (OMIM:245200, 12/30)
- GAMT: guanidinoacetate methyltransferase deficiency (OMIM:612736, 1/5)
- GCDH: Glutaryl-CoA dehydrogenase deficiency (ORPHA:25, occasional); glutaryl-CoA dehydrogenase deficiency (OMIM:231670, 2/7)
- GFAP: Alexander disease (OMIM:203450)
- GFM2: combined oxidative phosphorylation deficiency 39 (OMIM:618397)
- GLA: Fabry disease (ORPHA:324, occasional)
- GLB1: GM1 gangliosidosis type 1 (ORPHA:79255, very frequent)
- GLRX5: Childhood-onset spasticity with hyperglycinemia (ORPHA:401866, occasional)
- GM2A: GM2 gangliosidosis, AB variant (ORPHA:309246, very frequent)
- GMPPA: Triple A syndrome (ORPHA:869, occasional)
- GNAO1: Early infantile developmental and epileptic encephalopathy (ORPHA:1934, occasional)
- GNB1: Global developmental delay-neuro-ophthalmological abnormalities-seizures-intellectual disability syndrome (ORPHA:488613, occasional); intellectual developmental disorder, autosomal dominant 42 (OMIM:616973, 3/13)
- GRIN1: Early infantile developmental and epileptic encephalopathy (ORPHA:1934, occasional); Bilateral generalized polymicrogyria (ORPHA:208447, very rare)
- GRIN2A: Developmental and epileptic encephalopathy with spike-wave activation in sleep (ORPHA:725, frequent); Landau-Kleffner syndrome (ORPHA:98818, frequent); epilepsy, focal, with speech disorder and with or without impaired intellectual development (OMIM:245570, 19/35)
- GRIN2B: Infantile epileptic spasms syndrome (ORPHA:697160, very frequent)
- GRIN2D: Non-specific early-onset epileptic encephalopathy (ORPHA:442835, frequent)
- GRM7: Early infantile developmental and epileptic encephalopathy (ORPHA:1934, occasional)
- GTF2I: Williams syndrome (ORPHA:904, occasional)
- GTF2IRD1: Williams syndrome (ORPHA:904, occasional)
- GTF2IRD2: Williams syndrome (ORPHA:904, occasional)
- GUF1: Infantile epileptic spasms syndrome (ORPHA:697160, very frequent)
- H3-3A: Bryant-Li-Bhoj neurodevelopmental syndrome 1 (OMIM:619720, 5/32)
- HACE1: spastic paraplegia-severe developmental delay-epilepsy syndrome (OMIM:616756)
- HCN1: Non-specific early-onset epileptic encephalopathy (ORPHA:442835, frequent); Genetic epilepsy with febrile seizure plus (ORPHA:36387, occasional)
- HEPHL1: pili torti-developmental delay-neurological abnormalities syndrome (OMIM:261990, 1/1)
- HEXB: Sandhoff disease, infantile form (ORPHA:309155, very frequent); Sandhoff disease (OMIM:268800, 5/5)
- HIBCH: 3-hydroxyisobutyryl-CoA hydrolase deficiency (OMIM:250620, 1/1)
- HLA-B: Behçet disease (ORPHA:117, occasional)
- HNRNPH2: intellectual developmental disorder, X-linked, syndromic, Bain type (OMIM:300986, 3/6)
- HNRNPU: developmental and epileptic encephalopathy, 54 (OMIM:617391, 1/1)
- HPDL: neurodevelopmental disorder with progressive spasticity and brain white matter abnormalities (OMIM:619026, 6/12)
- HSD17B10 (hydroxysteroid 17-beta dehydrogenase 10): HSD10 disease, infantile type (ORPHA:391428, frequent); HSD10 mitochondrial disease (OMIM:300438)
- HTT: Lopes-Maciel-Rodan syndrome (OMIM:617435, 1/1)
- IARS2: Leigh syndrome (ORPHA:506, frequent)
- IBA57: Multiple mitochondrial dysfunctions syndrome type 3 (ORPHA:363424, very frequent); multiple mitochondrial dysfunctions syndrome 3 (OMIM:615330)
- IFIH1: Aicardi-Goutieres syndrome 7 (OMIM:615846, 1/5); Aicardi-Goutières syndrome (ORPHA:51, frequent)
- IFNGR1: Behçet disease (ORPHA:117, occasional)
- IL10 (interleukin 10): Behçet disease (ORPHA:117, occasional)
- IL12A: Behçet disease (ORPHA:117, occasional)
- IL12A-AS1 (IL12A antisense RNA 1): Behçet disease (ORPHA:117, occasional)
- IL23R: Behçet disease (ORPHA:117, occasional)
- INPP4A: neurodevelopmental disorder with growth impairment, quadriparesis, and poor or absent speech (OMIM:621354, 1/30)
- IPO8: VISS syndrome (OMIM:619472, 1/9)
- IQSEC2: Severe intellectual disability-progressive postnatal microcephaly-midline stereotypic hand movements syndrome (ORPHA:397933, frequent); intellectual developmental disorder, X-linked 1 (OMIM:309530, 1/1)
- IRF2BPL: neurodevelopmental disorder with regression, abnormal movements, loss of speech, and seizures (OMIM:618088, 5/7)
- IRF4 (interferon regulatory factor 4): Whipple disease (ORPHA:3452, very frequent)
- ISCA1: Multiple mitochondrial dysfunctions syndrome type 5 (ORPHA:569274, frequent); multiple mitochondrial dysfunctions syndrome 5 (OMIM:617613)
- ISCA2: multiple mitochondrial dysfunctions syndrome 4 (OMIM:616370, 4/6); Multiple mitochondrial dysfunctions syndrome type 4 (ORPHA:457406, very frequent)
- JKAMP (JNK1/MAPK8 associated membrane protein): neurodevelopmental disorder with seizures and impaired intellectual and language development (OMIM:621533, 3/5)
- KARS1: leukoencephalopathy, progressive, infantile-onset, with or without deafness (OMIM:619147, 5/5); Early-onset progressive leukoencephalopathy-central nervous system calcification-deafness-visual impairment syndrome (ORPHA:3240, frequent)
- KCNA1: Early infantile developmental and epileptic encephalopathy (ORPHA:1934, occasional)
- KCNA2 (potassium voltage-gated channel subfamily A member 2): Non-specific early-onset epileptic encephalopathy (ORPHA:442835, frequent)
- KCNB1: Non-specific early-onset epileptic encephalopathy (ORPHA:442835, frequent)
- KCNC2 (potassium voltage-gated channel subfamily C member 2): Non-specific early-onset epileptic encephalopathy (ORPHA:442835, frequent)
- KCNH5: Non-specific early-onset epileptic encephalopathy (ORPHA:442835, frequent); developmental and epileptic encephalopathy 112 (OMIM:620537, 3/19)
- KCNQ2: Epilepsy of infancy with migrating focal seizures (ORPHA:293181, very frequent)
- KCNT1: Epilepsy of infancy with migrating focal seizures (ORPHA:293181, very frequent); developmental and epileptic encephalopathy, 14 (OMIM:614959, 1/2)
- KCNT2: developmental and epileptic encephalopathy, 57 (OMIM:617771)
- KCTD7: progressive myoclonic epilepsy type 3 (OMIM:611726, 2/2); Progressive myoclonic epilepsy type 3 (ORPHA:263516, frequent)
- KDM6B: neurodevelopmental disorder with coarse facies and mild distal skeletal abnormalities (OMIM:618505, 2/27)
- KICS2: autosomal recessive intellectual developmental disorder 83 (OMIM:621100, 1/6)
- KLHL20: neurodevelopmental disorder with early-onset seizures, facial dysmorphism, and behavioral abnormalities (OMIM:621390, 4/13)
- KLRC4: Behçet disease (ORPHA:117, occasional)
- KRAS: Lynch syndrome (ORPHA:144, occasional)
- L2HGDH: L-2-hydroxyglutaric aciduria (OMIM:236792)
- LETM1: neurodegeneration, childhood-onset, with multisystem involvement due to mitochondrial dysfunction (OMIM:620089, 9/13)
- LGI1: Early infantile developmental and epileptic encephalopathy (ORPHA:1934, occasional)
- LIMK1: Williams syndrome (ORPHA:904, occasional)
- LIPT1: lipoyl transferase 1 deficiency (OMIM:616299, 1/1)
- LNPK: neurodevelopmental disorder with epilepsy and hypoplasia of the corpus callosum (OMIM:618090, 3/3)
- LRPPRC: Congenital lactic acidosis, Saguenay-Lac-Saint-Jean type (ORPHA:70472, frequent)
- LSM11: Aicardi-Goutières syndrome (ORPHA:51, frequent)
- LYRM7: mitochondrial complex III deficiency nuclear type 8 (OMIM:615838, 6/8)
- MAPK10 (mitogen-activated protein kinase 10): Lennox-Gastaut syndrome (ORPHA:2382, occasional)
- MAU2: Cornelia de Lange syndrome 7 (OMIM:621570, 1/14)
- MBTPS2: Ichthyosis follicularis-alopecia-photophobia syndrome (ORPHA:2273, frequent)
- MDGA2: Non-specific early-onset epileptic encephalopathy (ORPHA:442835, frequent); developmental and epileptic encephalopathy 122 (OMIM:621608, 4/8)
- MECP2: Atypical Rett syndrome (ORPHA:3095, very frequent); Rett syndrome (ORPHA:778, very frequent); Rett syndrome (OMIM:312750, 3/3); 1 more
- MED27: neurodevelopmental disorder with spasticity, cataracts, and cerebellar hypoplasia (OMIM:619286, 5/15)
- MEFV: Behçet disease (ORPHA:117, occasional)
- METTL27: Williams syndrome (ORPHA:904, occasional)
- MFF: MFF-related encephalopathy due to mitochondrial and peroxisomal fission defect (ORPHA:485421, frequent); encephalopathy due to defective mitochondrial and peroxisomal fission 2 (OMIM:617086, 3/3)
- MLH1: Lynch syndrome (ORPHA:144, occasional)
- MMACHC: Methylmalonic acidemia with homocystinuria, type cblC (ORPHA:79282, very rare)
- MPV17: mitochondrial DNA depletion syndrome 6 (hepatocerebral type) (OMIM:256810, 1/1)
- MRPL39: combined oxidative phosphorylation deficiency 59 (OMIM:620646, 1/3)
- MRPS34: combined oxidative phosphorylation deficiency 32 (OMIM:617664)
- MSH2: Lynch syndrome (ORPHA:144, occasional)
- MSH6: Lynch syndrome (ORPHA:144, occasional)
- MSL2: Karayol-Borroto-Haghshenas neurodevelopmental syndrome (OMIM:620985, 1/1)
- MT-ATP6: Mitochondrial DNA-associated Leigh syndrome (ORPHA:255210, occasional); Familial infantile bilateral striatal necrosis (ORPHA:225154, frequent)
- MT-ND1: Mitochondrial DNA-associated Leigh syndrome (ORPHA:255210, occasional)
- MT-ND2: Mitochondrial DNA-associated Leigh syndrome (ORPHA:255210, occasional)
- MT-ND3: Mitochondrial DNA-associated Leigh syndrome (ORPHA:255210, occasional)
- MT-ND4: Mitochondrial DNA-associated Leigh syndrome (ORPHA:255210, occasional)
